Organism: Homo sapiens
Source: Enrichr library Rummagene signatures
Set type: gene sets mined from supplementary tables of open-access papers
Resource: https://rummagene.com/

Labelled down (321):
RARRES1, CLTC, TOMM20, SUZ12, USP1, NEDD9, JUN, EPRS1, TASOR, SETSIP, SEC23A, CCNC, SEC23IP, ARL1, DHCR24, SERP1, REST, KRR1, B4GALT1, PPIP5K2, PRKAR1A, COX11, MBNL1, MLEC, TBL1XR1,
PNISR, UGCG, MAFB, NBR1, HEATR1, TOP2A, MAOA, XPO7, KPNA6, SETD2, RECQL, NFAT5, RAB11FIP1, ANXA3, FOXO3, PDLIM5, VAPA, SYT1, NFKBIE, UBE2E1, RNF11, CHST15, SERINC5, HMGCS1, SLC38A1,
TBC1D5, LPIN2, IMPA1, CMPK1, ACAP2, DCP2, CLINT1, CDK19, CA2, CLCN3, PLEKHF2, ACBD3, ARFGEF2, NUDT4, CRLF3, DPP8, PRKDC, PPP1CB, MACF1, RAB22A, ZMYM2, ACACA, UFL1, SPAG9, AKAP11,
AP2B1, FN1, CCDC47, KRT17, SCAF11, COG7, SMC4, NEK7, HDAC1, SEH1L, SRP72, ZC3H11A, NRIP1, USP22, BRD4, TMBIM6, GCC2, ATMIN, RNF6, LARP4, LAMA3, HMOX1, ARG2, TMEM131, BUB3,
CPNE3, BST2, DMXL1, XPO1, NCOA2, TMED10, UNC119B, AZIN1, ASPM, VEZF1, PIK3R1, SERPINB9, RCOR1, LPP, ARFGEF1, CTR9, EIF4G2, ARID4B, PDZD8, HECA, SACS, NAP1L1, ZNF146, FOXJ3, MTDH,
CLU, ASCC3, WASF1, PUM2, RNMT, CHPT1, CD36, MSLN, BTBD1, RGS2, RYBP, MATR3, MAN1A1, TSPYL6, TWF1, UBE3C, YES1, IBTK, RFK, MXI1, LTN1, TXNRD1, ATF1, KLF4, SLC5A3,
KRAS, PUM1, FGFR3, ZC3H11B, TOB1, EIF3A, SLC25A32, FOSB, CCNG1, LIPA, OPA1, ALCAM, TBL1X, PPP1R12A, C3, SORL1, YTHDF3, TTC3, RAB5A, NPEPPS, INSIG1, PKN2, KIDINS220, DHX29, UBP1,
SAMD4A, GOLGA3, MLXIP, TCERG1, RAPGEF2, THUMPD1, PTP4A1, PAPOLA, MYCBP2, TOP2B, C2CD2, DR1, KLF10, GALC, DDX60, SLC30A1, RIOK3, CDC40, SP3, GNAI3, TASOR2, TM9SF2, DDX3X, MTMR4, TFRC,
LRBA, SLK, ARHGAP29, REEP5, YME1L1, TCF4, RB1CC1, PALLD, OTUD4, LXN, MLF1, SEC63, YTHDC2, DCK, SLC38A2, HMGCR, TIMP3, CENPF, GNPTAB, OSBPL8, GADD45B, SUB1, UBR5, NBN, HEXIM1,
APPBP2, CDC42BPA, HIPK1, SET, YY1, NUCKS1, SLC39A6, CYFIP2, ITGB4, CAB39, CFH, CAMK2N1, SIAH2, MSMO1, GOLGB1, WDR11, BCLAF1, NF1, RHOT1, FBXO21, RRP1B, U2SURP, ZMPSTE24, G3BP1, GAPVD1,
TAB2, LYPLA1, SMAD2, DICER1, DNAJB1, HLTF, BCL6, PIK3C2B, PANK3, SFPQ, SERPINE2, SHOC2, DIAPH2, EFEMP1, EIF2AK2, CHSY1, ACSL3, ZBTB11, SKAP2, USP7, TMED5, SLC2A1, TGFB2, PHTF2, ATRX,
CDC27, SACM1L, TMPO, KAT6A, PRKCA, DPY19L4, SEC24A, GOLGA4, LANCL1, ATP6V1A, NSF, TSC22D2, ADAR, TSPAN13, TBL1Y, USP34, ROCK1, ACTN4, TMF1, CMTM6, PDS5B, NR1D2, HSPA13, HSPH1, NLGN4Y,
LMO2, NLGN4X, ICAM1, VPS13B, EIF4G3, KPNB1, KIF14, TSPYL1, LPGAT1, ETNK1, TRAK2, PSIP1, DAG1, AMD1, RANBP2, ZNF185, LBR, ERLIN2, MYH10, ABCC5, MED13

Set: PMC8438179-DataSheet1.xlsx-WFA Down CoV NHBE Vs Mock NHBE-Unnamed 1
Study: PMC8438179
